Set: Lactic acidosis congenital infantile
Species: Homo sapiens
Database: Enrichr library Rare Diseases AutoRIF Gene Lists
Set type: genes associated with a disease
Resource: https://amp.pharm.mssm.edu/geneshot/

Genes (17):
- ATP5PF (ATP synthase peripheral stalk subunit F6)
- BOLA3 (bolA family member 3)
- CHCHD4 (coiled-coil-helix-coiled-coil-helix domain containing 4)
- COX14 (cytochrome c oxidase assembly factor COX14)
- DLD (dihydrolipoamide dehydrogenase)
- GTPBP3 (GTP binding protein 3, mitochondrial)
- IBA57 (iron-sulfur cluster assembly factor IBA57)
- LIAS (lipoic acid synthetase)
- LIPT1 (lipoyltransferase 1)
- MGA (MAX dimerization protein MGA)
- MTO1 (mitochondrial tRNA translation optimization 1)
- NDUFB10 (NADH:ubiquinone oxidoreductase subunit B10)
- NFU1 (NFU1 iron-sulfur cluster scaffold)
- PDHA1 (pyruvate dehydrogenase E1 subunit alpha 1)
- TMEM70 (transmembrane protein 70)
- UCN (urocortin)
- UCP2 (uncoupling protein 2)
